Organism: Homo sapiens
Source: Enrichr library PFOCR Pathways 2023
Set type: genes read from a pathway figure of a published paper
Resource: https://pfocr.wikipathways.org/

Genes (17):
- ENO1 (enolase 1)
- PGM2 (phosphoglucomutase 2)
- IDH1 (isocitrate dehydrogenase (NADP(+)) 1)
- IDH2 (isocitrate dehydrogenase (NADP(+)) 2)
- ACO2 (aconitase 2)
- TAL1 (TAL bHLH transcription factor 1, erythroid differentiation factor)
- UAP1 (UDP-N-acetylglucosamine pyrophosphorylase 1)
- PGK1 (phosphoglycerate kinase 1)
- MDH1 (malate dehydrogenase 1)
- ACO1 (aconitase 1)
- TPI1 (triosephosphate isomerase 1)
- LIPT1 (lipoyltransferase 1)
- DPP3 (dipeptidyl peptidase 3)
- ENO1B
- ARG1 (arginase 1)
- PSD2 (pleckstrin and Sec7 domain containing 2)
- GNAL (G protein subunit alpha L)

Gene set: PMC7045390 F6
Study: PMC7045390
